GO term: positive regulation of interleukin-4-mediated signaling pathway
Species: Macaca mulatta
Database: Gene Ontology annotations
Description: Any process that activates or increases the frequency, rate or extent of interleukin-4-mediated signaling pathway.
Identifier: GO:1902216
Synonyms: positive regulation of IL-4-mediated signaling pathway; positive regulation of interleukin-4-mediated signalling pathway; up regulation of IL-4-mediated signaling pathway; up regulation of interleukin-4-mediated signaling pathway; up regulation of interleukin-4-mediated signalling pathway; up-regulation of IL-4-mediated signaling pathway
Parent terms: is a positive regulation of cytokine-mediated signaling pathway; is a regulation of interleukin-4-mediated signaling pathway
Regulates: positively regulates interleukin-4-mediated signaling pathway
Aspect: biological process
Evidence codes: IEA electronic annotation

Genes annotated directly (2):
- CD40 (CD40 molecule): involved in, IEA
- PARP14 (poly(ADP-ribose) polymerase family member 14): involved in, IEA
